GO0032410 negative regulation of transporter activity
Mus musculus, miEAA, miRWalk GO mature

microRNAs (6):
- mmu-miR-19b-3p
- mmu-miR-24-3p
- mmu-miR-25-3p
- mmu-miR-26a-5p
- mmu-miR-297a-5p
- mmu-miR-34b-5p
